Disease: pharyngoconjunctival fever
Species: Rattus norvegicus
Database: Rat Genome Database disease ontology annotations
Description: A viral infectious disease that results in infection located in pharynx or located in conjunctiva, has material basis in Human adenovirus 3 or 7, serotypes of Mastadenovirus blackbeardi, which are transmitted by droplet spread of respiratory secretions or transmitted by fomites. The infection has symptom fever, has symptom lymphadenopathy of the neck, and has symptom headache.
Identifier: DOID:13801
Synonyms: adenoviral pharyngoconjunctivitis; human adenovirus infection; pharyngo conjunctival fever
Parent terms: is a conjunctival disease; is a Adenoviridae Infections
Evidence codes: ISO sequence orthology

Genes annotated directly (1):
- Crp (C-reactive protein): ISO PMID:17876605
